Organism: Drosophila melanogaster
Source: Alliance of Genome Resources disease annotations
Further genes annotated only to more specific terms: 301
Evidence codes: IEA electronic annotation

Associated genes (1):
- wts (warts): implicated via orthology, IEA based on LATS1 (Hsa), LATS2 (Hsa)

Disease: organ system benign neoplasm
A benign neoplasm that is classified by the organ system from which it is arising from.
Identifier: DOID:0060085
Parent terms: is a benign neoplasm; is a Neoplasms by Site
Child terms with annotated genes: respiratory system benign neoplasm (5); reproductive organ benign neoplasm (33); gastrointestinal system benign neoplasm (143); endocrine organ benign neoplasm (95); cardiovascular organ benign neoplasm (46); thoracic benign neoplasm (1); musculoskeletal system benign neoplasm (53); nervous system benign neoplasm (36); integumentary system benign neoplasm (16); urinary system benign neoplasm (3)
